# ZNF423 (zinc finger protein 423)

Organism: Homo sapiens
Source: ChEA3 tissue library, heart
Content: genes co-expressed with the factor in samples of this tissue

Co-expressed genes (300):
HTT FAM193A ZNF516 CHAF1B CHST11 AGO1 USP42 ZSCAN25 ZMYND8 CENPP PELI2 SETBP1 DUSP6 S1PR2 BAZ1B RNFT2 PTPRS VWCE TCF7 SIMC1 ZBED4 MED28 LDLRAD3 CRKL RAD54L2
ZNF592 CDYL SIN3A CNOT9 IRS1 CYFIP1 ZNF746 SIX4 EMC3-AS1 KDM2B NUP50 HIC2 NID2 TCF20 CEP72 NET1 PRPF8 POLE MYO19 PKNOX2 ARHGAP32 NOL9 CECR2 CYB5R2 APOBEC3D
MSL2 GLI3 RRP1B EXOSC6 SMARCA4 DNAJB7 CTCF POLR2D UMPS HJURP HMGXB4 PRPF38A C12orf43 TTC28 HNRNPUL1 CHD8 JAG1 SP1 DDX55 TLE1 GEMIN4 GNAL SKP2 KIF24 PHF12
CELF1 CSTF1 SNX5 PRR11 CXXC5 CREBBP PHLPP1 ESPL1 TTLL4 CREB3L2 EP400 ZNF496 CSNK2A2 KMT2D GCN1 ZSCAN22 STAG3 YTHDF1 TLK2 NUP153 PPP1R10 RFWD3 ATP6V0A2 YARS2 HS3ST3B1
ZNF689 MED12 BRAP USP22 PFKFB3 ZSCAN29 SNRNP200 NCAPH TIAM1 ECD CIT SLC25A21 SLBP NOA1 HDAC4 KIF4A ZBTB24 FAM89A MAPKAPK5 FANCD2 RAB8A GINS2 SYNRG RBM15B MOB3B
ZNF695 SRSF7 PSTPIP2 RFC5 PAXIP1 CDCA4 NUP155 UBE2R2 DIDO1 AMBRA1 GINS1 GID8 APOC1 FIRRM SLC4A8 CAMSAP1 RAN SF3A3 ZNF532 ZNF318 PCDHGB7 SLC35B4 PWWP2A RRM2 TBC1D16
RREB1 ZNF207 SLX4IP MID1 GLI2 MIS18A THRAP3 RNF168 MCM10 CHEK1 EXOSC3 TMEM97 NAT10 ZNF236 FBXL14 ITPRIPL1 SF3B2 CNKSR1 NELFA ISG20L2 SERINC5 MAPK10 USP7 SACK1H RIMS2
RNF34 PHACTR4 DDX18 DNMT3A CSE1L GMPS PAICS NUP62 INCENP BTF3L4 FAM222B RTL10 SENP1 VPS33B CHD2 ROR2 PLPPR5 GLG1 HAP1 TNKS ZNF430 MASTL MAP2K6 DHX8 CEP89
RP11-598P20.3 LEF1 RNF214 TIMELESS TNRC6C ARID2 NKAIN1 SMC1A SHMT1 NUP188 DDX52 RPRD2 RBM12 HUNK CNNM2 MEIOC FBXO5 HEATR6 ARL6IP6 NLGN4X ZNRF3 ALDH7A1 EIF2B1 SKA3 HMGA2
RBM23 PAK1 HNRNPF ZNF500 HASPIN AGMAT ZBTB39 TPM3 UGT3A1 LARP1 SRSF2 PTBP3 CYP2T1P MFHAS1 FLVCR1 DCLRE1B BMPER SRSF12 CDCA8 CHSY1 CDH20 SET GTSE1 CDK4 CARMIL1
NPM1 LRIG3 NUP214 RFT1 SKA1 NETO2 HPS4 XRN2 DDX19A RAD51AP1 EXOSC2 ZNF195 AFF2 AUNIP PSPC1 ZNF462 CDC6 PDGFRA SPEN SECISBP2 RCN2 STK35 CELSR3 POLA2 CSPP1
ZBTB3 PATZ1 WIPF3 ZNF623 RFX7 AHCYL1 ZSCAN21 CDK5RAP2 BIN1 WDR91 GSTZ1 DLG5 FXR1 BRD7 ZNF134 CTBP2 MSH6 CDC25C RAD51 RFC3 PHF20 SMYD4 SNAI2 UGT3A2 NUCLEOLINP1
